Organism: Homo sapiens
Source: Probes & Drugs

Targets (4):
- HTR1A (5-hydroxytryptamine receptor 1A): biochemical pActivity 8.31
- KCNH2 (potassium voltage-gated channel subfamily H member 2): cellular pActivity 7.0
- ADRA1A (adrenoceptor alpha 1A): cellular pActivity 8.72
- DRD2 (dopamine receptor D2): cellular pActivity 8.0

Compound: PD092196
